# PD170571

Organism: Homo sapiens
Source: Probes & Drugs

Targets (5):
- AOC3 (amine oxidase copper containing 3): cellular pActivity 4.44
- MAOA (monoamine oxidase A): cellular pActivity 4.21
- KCNH2 (potassium voltage-gated channel subfamily H member 2): cellular pActivity 4.18
- DAO (D-amino acid oxidase): biochemical pActivity 4.67
- LOXL2 (lysyl oxidase like 2): covalent; biochemical pActivity 6.84; cellular pActivity 6.84
